# hereditary nonpolyposis colorectal cancer type 8

Organism: Danio rerio
Source: Alliance of Genome Resources disease annotations
Evidence codes: IEA electronic annotation

A Lynch syndrome that has material basis in heterozygous deletion of the 3' part of the EPCAM gene and intergenic regions adjacent to the MSH2 gene on chromosome 2p21. This results in transcriptional read-through and silencing of MSH2 in tissues expressing EPCAM.

Associated genes (2):
- msh2 (mutS homolog 2 (E. coli)): implicated via orthology, IEA based on MSH2 (Sce)
- epcam (epithelial cell adhesion molecule): implicated via orthology, IEA based on EPCAM (Hsa)

Identifier: DOID:0070270
Synonyms: HNPCC8; LYNCH SYNDROME 8
Parent terms: is a chromosomal deletion syndrome; is a Lynch syndrome
